kininogen binding
Bos taurus, Gene Ontology annotations

Binding to a kininogen, a kinin precursor.

Identifier: GO:0030984
Parent terms: is a protein binding
Aspect: molecular function
Evidence codes: IEA electronic annotation; ISS sequence or structural similarity

Genes annotated directly (1):
- C1QBP (complement C1q binding protein): enables, ISS; IEA
